response to interleukin-6
Macaca mulatta, Gene Ontology annotations

Any process that results in a change in state or activity of a cell or an organism (in terms of movement, secretion, enzyme production, gene expression, etc.) as a result of an interleukin-6 stimulus.

Identifier: GO:0070741
Synonyms: response to IL-6
Parent terms: is a response to cytokine
Child terms with annotated genes: cellular response to interleukin-6 (19)
Aspect: biological process
Evidence codes: IEA electronic annotation; ISS sequence or structural similarity

Genes annotated directly (2):
- CHI3L1 (chitinase 3 like 1): involved in, IEA; ISS
- STAT4 (signal transducer and activator of transcription 4): involved in, IEA

Further genes annotated to more specific terms (19):
SPI1, JAK1, IL6, PTPRT, FER, ST18, IL6ST, PTGIS, SRC, RELA, CTR9, NFKB1, PHB1, ST3GAL6, SBNO2, STAT3, PID1, YAP1, IL6R
